Curated gene-disease associations, Comparative Toxicogenomics Database
Organism: Homo sapiens
Each line gives the genes, then the name.

COMP (PMID 7670471, 7670472, 9887340) -> Pseudoachondroplasia
SLC4A1 (OMIM 185020) -> Pseudohyperkalemia Cardiff
ABCB6 (OMIM 609153) -> Pseudohyperkalemia, Familial, 2, due to Red Cell Leak
WNK4 (OMIM 614491) -> Pseudohypoaldosteronism, Type IIb
WNK1 (OMIM 614492) -> Pseudohypoaldosteronism, Type IIc
GNAS (PMID 17299070, 2109828, 2122458, 21823526, 21836370) -> Pseudohypoparathyroidism
DCTN4 (PMID 22772370) -> Pseudomonas Infections
GNAS (PMID 9506752) -> Pseudopseudohypoparathyroidism
SRD5A2 (PMID 7554313) -> Pseudovaginal Perineoscrotal Hypospadias
GGCX (OMIM 610842) -> Pseudoxanthoma Elasticum-Like Disorder with Multiple Coagulation Factor Deficiency
IFNA2 (PMID 16723453) -> Pterygium
PRL (PMID 18926768) -> Puerperal Disorders
SLC34A2 (OMIM 265100) -> Pulmonary Alveolar Microlithiasis
CSF2RA (PMID 29484482) -> Pulmonary Alveolar Proteinosis
MYD88 (PMID 29067999) -> Pulmonary Eosinophilia
BMPR2 (OMIM 265450); EIF2AK4 (PMID 24292273) -> Pulmonary Veno-Occlusive Disease
GUCY1A1 (PMID 25373139) -> Pulmonary edema of mountaineers
PNP (PMID 9403342) -> Purine Nucleoside Phosphorylase Deficiency
PROC (PMID 18376272) -> Purpura Fulminans
ADAMTS13 (PMID 19260037) -> Purpura, Thrombocytopenic, Idiopathic
CTSK (PMID 15163881) -> Pycnodysostosis
PIM1 (PMID 23565217) -> Pyelonephritis
SFRP4 (OMIM 265900) -> Pyle disease
ITGB4 (PMID 18348258, 7545057) -> Pyloric Atresia
IL1B (PMID 27106250); PSTPIP1 (PMID 27106250) -> Pyogenic arthritis, pyoderma gangrenosum, and acne
PNPO (OMIM 610090) -> Pyridoxamine 5-Prime-Phosphate Oxidase Deficiency
ALDH7A1 (PMID 28087462); PLPBP (OMIM 617290) -> Pyridoxine-dependent epilepsy
SPTA1 (OMIM 266140) -> Pyropoikilocytosis, Hereditary
PC (OMIM 266150) -> Pyruvate Carboxylase Deficiency Disease
PDHA1 (PMID 2378353); PDHB (PMID 15138885) -> Pyruvate Dehydrogenase Complex Deficiency Disease
PDHB (OMIM 614111) -> Pyruvate Dehydrogenase E1-Beta Deficiency
DLAT (OMIM 245348) -> Pyruvate Dehydrogenase E2 Deficiency
PDHX (OMIM 245349) -> Pyruvate Dehydrogenase E3-Binding Protein Deficiency
PKLR (OMIM 266200) -> Pyruvate Kinase Deficiency of Red Cells
PDHA1 (PMID 2378353) -> Pyruvate Metabolism, Inborn Errors
PDP1 (OMIM 608782) -> Pyruvate dehydrogenase phosphatase deficiency
PMP22 (PMID 12427913); TBCD (PMID 27666370) -> Quadriplegia
PLAU (OMIM 601709) -> Quebec platelet disorder
MAN1B1 (OMIM 614202) -> RAFIQ SYNDROME
FARSB (OMIM 613658) -> RAJAB INTERSTITIAL LUNG DISEASE WITH BRAIN CALCIFICATIONS 1
